microRNA set: positive regulation of synoviocyte proliferation (GO:1901647)
Species: Homo sapiens
Database: miEAA, GO Annotations indirect mature

microRNAs (12):
- hsa-miR-143-3p
- hsa-miR-187-3p
- hsa-miR-34a-5p
- hsa-miR-124-3p
- hsa-miR-203a-3p
- hsa-miR-449b-5p
- hsa-miR-24-3p
- hsa-miR-130a-3p
- hsa-miR-17-5p
- hsa-miR-19a-3p
- hsa-miR-452-5p
- hsa-miR-125b-5p
